regulation of muscle filament sliding speed (GO:0032972)
Homo sapiens, miEAA, GO Annotations indirect mature

microRNAs (11):
- hsa-miR-20b-3p
- hsa-miR-3137
- hsa-miR-335-5p
- hsa-miR-3606-3p
- hsa-miR-3686
- hsa-miR-4652-3p
- hsa-miR-4732-5p
- hsa-miR-4743-3p
- hsa-miR-513a-3p
- hsa-miR-513c-3p
- hsa-miR-6832-5p
